GO term: negative regulation of establishment of protein localization to telomere
Species: Gallus gallus
Database: Gene Ontology annotations
Description: Any process that stops, prevents or reduces the frequency, rate or extent of establishment of protein localization to telomere.
Identifier: GO:1904850
Synonyms: down regulation of establishment of protein localisation to telomere; down regulation of establishment of protein localization to chromosome, telomeric region; down regulation of establishment of protein localization to telomere; down-regulation of establishment of protein localisation to telomere; down-regulation of establishment of protein localization to chromosome, telomeric region; down-regulation of establishment of protein localization to telomere
Parent terms: is a regulation of establishment of protein localization to telomere; is a negative regulation of establishment of protein localization
Regulates: negatively regulates establishment of protein localization to telomere
Aspect: biological process
Evidence codes: IEA electronic annotation

Genes annotated directly (1):
- TERF1 (telomeric repeat binding factor 1): involved in, IEA
